Gene-disease associations from all sources, text mining included, DisGeNET
Organism: Homo sapiens

NEUROPATHY, HEREDITARY SENSORY AND AUTONOMIC, TYPE VIII: PRDM12
NEUROPATHY, HEREDITARY SENSORY, TYPE ID: ATL1
NEUROPATHY, HEREDITARY SENSORY, TYPE IF: ATL3
NEUROPATHY, HEREDITARY SENSORY, TYPE IIC: KIF1A
NEUROPATHY, HEREDITARY, WITH OR WITHOUT AGE-RELATED MACULAR DEGENERATION: FBLN5
NEUROPSYCHIATRIC DISORDER AND EARLY-ONSET CATARACT: TRNL1
NEUTROPENIA, SEVERE CONGENITAL, 5, AUTOSOMAL RECESSIVE: VPS45, RBSN
NEUTROPENIA, SEVERE CONGENITAL, 6, AUTOSOMAL RECESSIVE: JAGN1
NEUTROPENIA, SEVERE CONGENITAL, 7, AUTOSOMAL RECESSIVE: CSF3R
NEVUS SPILUS, SOMATIC: HRAS
NF1 Microdeletion Syndrome: NF1, RNF135, ADAP2, UTP6
NGLY1 deficiency: NGLY1, PGM1, ENGASE
NIEMANN-PICK DISEASE, INTERMEDIATE, PROTRACTED NEUROVISCERAL (disorder): SMPD1
NIEMANN-PICK DISEASE, TYPE C1, ADULT FORM: NPC1
NIEMANN-PICK DISEASE, TYPE C1, JUVENILE FORM: NPC1
NIGHT BLINDNESS, CONGENITAL STATIONARY, AUTOSOMAL DOMINANT 2: PDE6B
NIGHT BLINDNESS, CONGENITAL STATIONARY, TYPE 1C: TRPM1
NIGHT BLINDNESS, CONGENITAL STATIONARY, TYPE 1D: SLC24A1
NIGHT BLINDNESS, CONGENITAL STATIONARY, TYPE 1E: GPR179
NIGHT BLINDNESS, CONGENITAL STATIONARY, TYPE 1F: LRIT3
NIGHT BLINDNESS, CONGENITAL STATIONARY, TYPE 1G: GNAT1
NIGHT BLINDNESS, CONGENITAL STATIONARY, TYPE 1H: GNB3, CDCA3
NIGHT BLINDNESS, CONGENITAL STATIONARY, TYPE 2A, SEVERE: CACNA1F
NK cell deficiency: GINS1
NONARTERITIC ANTERIOR ISCHEMIC OPTIC NEUROPATHY, SUSCEPTIBILITY TO: GP1BA
NONCOMPACTION OF LEFT VENTRICULAR MYOCARDIUM, FAMILIAL ISOLATED, AUTOSOMAL DOMINANT 1: DTNA, YWHAE, SLC39A8
NONPAPILLARY RENAL CARCINOMA 1 LOCUS: FLCN
NOONAN SYNDROME 10: LZTR1
NOONAN SYNDROME 7: BRAF
NOONAN SYNDROME 8: RIT1, IL10
NOONAN SYNDROME 9: SOS2
NOONAN SYNDROME-LIKE DISORDER WITH JUVENILE MYELOMONOCYTIC LEUKEMIA: CBL
NOONAN SYNDROME-LIKE DISORDER WITH LOOSE ANAGEN HAIR 1: SHOC2
NOONAN SYNDROME-LIKE DISORDER WITH LOOSE ANAGEN HAIR 2: PPP1CB, SPDYA
NOONAN SYNDROME-LIKE DISORDER WITH OR WITHOUT JUVENILE MYELOMONOCYTIC LEUKEMIA: CBL, PTPN11
NOR POLYAGGLUTINATION SYNDROME: A4GALT
NORTH AMERICAN INDIAN CHILDHOOD CIRRHOSIS: UTP4, CLDN1, EMG1, UTP14A, NOL11
NOVELTY SEEKING PERSONALITY TRAIT: DRD4
NUDT15 deficiency: NUDT15
NYSTAGMUS 6, CONGENITAL, X-LINKED: GPR143
